Organism: Mus musculus
Source: Alliance of Genome Resources curated wild-type expression
Aspect: anatomical structure

Genes expressed here (7):
- Pygo2 (pygopus 2): (TS28, RNA in situ) PMID:15234002
- Fgf10 (fibroblast growth factor 10): (TS28, RNA in situ) PMID:10984614
- Myc (Myc proto-oncogene, bHLH transcription factor): (TS28, immunohistochemistry) PMID:21621827
- Wls (wntless WNT ligand secretion mediator): (TS28, immunohistochemistry) PMID:23029304
- Fgf2 (fibroblast growth factor 2): (TS28, RNA in situ) PMID:10984614
- Fgf7 (fibroblast growth factor 7): (TS28, RNA in situ) PMID:10984614
- Sdc1 (syndecan 1): (TS28, immunohistochemistry) PMID:19427408

Structure: hair follicle matrix region
Identifier: EMAPA:37878
Parent terms: part of hair bulb
